adenylate cyclase-activating glucose-activated G protein-coupled receptor signaling pathway
Candida albicans SC5314, Gene Ontology annotations

An adenylate cyclase-activating G protein-coupled receptor signaling pathway initiated by glucose binding to its receptor on the surface of the target cell, and ending with the regulation of a downstream cellular process.

Identifier: GO:0010619
Synonyms: activation of adenylate cyclase activity by glucose involved in G-protein signaling; activation of adenylate cyclase activity by glucose-triggered G-protein signaling pathway; activation of adenylate cyclase activity by glucose-triggered G-protein signalling pathway; glucose-sensing PKA pathway
Parent terms: is a adenylate cyclase-activating G protein-coupled receptor signaling pathway; part of glucose mediated signaling pathway
Aspect: biological process
Evidence codes: IEA electronic annotation

Genes annotated directly: acts upstream of or within, IEA (4):
CYR1 GPA2 SRV2 TPK2
